Gene set: measles
Species: Homo sapiens
Database: Harmonizome dataset DISEASES Text-mining Gene-Disease Association Evidence Scores
Description: A viral infectious disease that results_in infection located_in skin, has_material_basis_in Measles virus, which is transmitted_by contact with oronasal secretions, or semen of an infected person. The infection has_symptom fever, has_symptom cough, has_symptom coryza, has_symptom conjunctivitis, and has_symptom maculopapular, erythematous rash. (Human Disease Ontology, DOID_8622)
Set type: disease
Association: gene-disease associations from automated text-mining of biomedical literature
Measurement: association by text-mining

Genes (180):
DPT, CD46, H1-1, AURKA, CD4, H1-5, CD79A, SLAMF1, MBP, NECTIN4, RIGI, HLA-DRB5, DGKH, HLA-C, ACKR5, ALB, UPRT, IL10RB, HLA-A, TICAM1, FBXL15, PGRMC1, AHCY, IFNAR2, H1-2,
CD80, IL2RA, COBL, MX1, SCNN1D, IL12RB1, SLC5A5, RRM1, IFNA1, PLXNA4, IL2, MAP3K7, IL12RB2, CARD8, STAT2, GPHA2, IL2RB, TTR, ADARB1, HLA-DMA, HADH, TRIM25, WARS1, B3GAT1, HFM1,
DCT, TLR2, IRF7, TMC6, HCFC1, KPNB1, IFNA13, SLC4A1, LAIR2, OAT, SH2D1A, MS4A2, LDHAL6A, IRAK2, TRIM22, ADAR, CD38, MAVS, MMD, MANEAL, PHRF1, KIR2DL4, PGA4, PGA3, HLA-DPB1,
CD209, FBLIM1, KMT2A, ERAS, TNFRSF25, STAT1, HLA-DQB3, MID2, PNPT1, PRAMEF20, LY96, MNT, IL4, LAIR1, PI3, GNLY, CRP, OAS2, ERVW-1, TLR7, IMMT, IGHV3-30, PRNT, HLA-DQA1, CD19,
HLA-B, FBXO44, ARSI, SEMA6A, SIRPA, HLA-DRB4, TLR3, PMP2, RAB11A, PRG1, PER1, ENSA, RNF19B, TLR4, TLR8, DSTN, TRIM5, HLA-E, IER3, MAG, LDHB, KHSRP, CEP104, TTC34, PLXNA1,
MVD, SLC35E2B, PLIN3, HLA-DRB1, CANX, IKBKE, IGLV9-49, IL6, LCT, XG, CSN1S1, ICAM3, LAP3, DCSTAMP, TNFSF10, IRF9, IL1B, IMPDH2, IL10, PER3, SUMF1, FTH1, FTL, IL18R1, IL13RA2,
TOP3A, APCS, ALYREF, TNF, FUT2, APOLD1, IL27RA, POU3F2, DFFB, SATB2, ENO2, CD27, DES, CFP, SLURP1, FEV, DCPS, CFB, MUC1, MYBPC1, LDHAL6B, PVR, HSD17B10, WDFY2, OAS1,
COX8A, OR4F29, PLCH2, IFIT1, IL10RA
